Treacher Collins syndrome 4
Xenopus laevis, Alliance of Genome Resources disease annotations

A Treacher Collins syndrome that is characterized by craniofacial dysmorphisms including downslanting palpebral fissures, malar and mandibular hypoplasia, and microtia and that has material basis in heterozygous mutation in the POLR1B gene on chromosome 2q14.

Identifier: DOID:0080792
Synonyms: POLR1B-RELATED CONDITION; TCS4
Parent terms: is a Treacher Collins syndrome
Evidence codes: IEA electronic annotation

Associated genes (1):
- polr1b.L (polymerase (RNA) I polypeptide B L homeolog): implicated via orthology, IEA based on POLR1B (Hsa)
